# Dlx1 (distal-less homeobox 1)

Organism: Mus musculus
Source: TFLink, small- and large-scale evidence

Targets (29):
- Hexim2 (hexamethylene bis-acetamide inducible 2)
- Ccl9 (C-C motif chemokine ligand 9)
- Tmbim1 (transmembrane BAX inhibitor motif containing 1)
- Banp (BTG3 associated nuclear protein)
- Tns1 (tensin 1)
- Gjb4 (gap junction protein, beta 4)
- Ppme1 (protein phosphatase methylesterase 1)
- Dclre1c (DNA cross-link repair 1C)
- Cp (ceruloplasmin)
- Mbnl1 (muscleblind like splicing regulator 1)
- Sec16b (SEC16 homolog B, endoplasmic reticulum export factor)
- C2cd3 (C2 calcium-dependent domain containing 3)
- Tuba1b (tubulin, alpha 1B)
- Fam110a (family with sequence similarity 110, member A)
- Gm14137 (predicted gene 14137)
- Krtap4-9 (keratin associated protein 4-9)
- Sgk2 (serum/glucocorticoid regulated kinase 2)
- Znhit3 (zinc finger, HIT type 3)
- Cdk14 (cyclin dependent kinase 14)
- Vwf (Von Willebrand factor)
- Hnrnpc (heterogeneous nuclear ribonucleoprotein C)
- Trak2 (trafficking protein, kinesin binding 2)
- Arx (aristaless related homeobox)
- Tomm40 (translocase of outer mitochondrial membrane 40)
- Krt80 (keratin 80)
- Cyb561 (cytochrome b-561)
- Osbp (oxysterol binding protein)
- Aanat (arylalkylamine N-acetyltransferase)
- Nprl3 (nitrogen permease regulator-like 3)
